polycystic ovarian syndrome
Homo sapiens, Harmonizome dataset GAD Gene-Disease Associations

disease cluster belonging to disease group metabolic (Genetic Association Database)

Set type: disease
Association: gene-disease associations curated from genetic association studies
Measurement: genetic association by data aggregation from genome-wide association and other genetic association studies

Genes (13):
ACE ADIPOQ AKR1C3 CAPN10 CYP17A1 CYP19A1 FSHB FSHR FST INSR IRS1 IRS2 SERPINE1
